# complement factor I deficiency

Organism: Mus musculus
Source: Alliance of Genome Resources disease annotations
Evidence codes: IEA electronic annotation

A complement deficiency that is characterized by recurrent pyogenic bacterial infections that is the result of complement component 3 deficiency.

Associated genes (1):
- Cfi (complement component factor i): implicated via orthology, IEA based on CFI (Hsa)

Identifier: DOID:0050419
Synonyms: C3G2; C3 glomerulopathy 2; C3 inactivator deficiency; CFID; complement component 3 inactivator deficiency
Parent terms: is a complement deficiency
